Macrophage, Intestine, Colorectal Cancer
Homo sapiens, CellMarker 2.0

Cell Ontology: CL:0000235
Papers: Single-Cell Transcriptional Survey of Ileal-Anal Pouch Immune Cells From Ulcerative Colitis Patients. Gastroenterology 2020 (PMID 33359089) | Immunogenomics of Colorectal Cancer Response to Checkpoint Blockade: Analysis of the KEYNOTE 177 Trial and Validation Cohorts. Gastroenterology 2021 (PMID 34197832) | Hypoxia Drives Dihydropyrimidine Dehydrogenase Expression in Macrophages and Confers Chemoresistance in Colorectal Cancer. Cancer research 2021 (PMID 34645611)
Tissue: Intestine
Condition: Colorectal Cancer

Marker genes (13):
- HLA-DPB1 (major histocompatibility complex, class II, DP beta 1): reported as HLA-DP; experiment (PMID 34197832)
- ITGAX (integrin subunit alpha X): experiment (PMID 34197832)
- SPP1 (secreted phosphoprotein 1): experiment (PMID 33359089)
- CD74 (CD74 molecule): experiment (PMID 34197832)
- CD163 (CD163 molecule): experiment (PMID 34197832, 34645611)
- CD68 (CD68 molecule): experiment (PMID 34197832, 34645611)
- HLA-DQ: experiment (PMID 34197832)
- HLA-DR: experiment (PMID 34197832)
- CD40 (CD40 molecule): experiment (PMID 34197832)
- ITGAE (integrin subunit alpha E): reported as CD103; experiment (PMID 34197832)
- CD274 (CD274 molecule): reported as PDL1; experiment (PMID 34197832)
- FCGR3A (Fc gamma receptor IIIa): reported as CD16; experiment (PMID 34197832)
- ITGAM (integrin subunit alpha M): experiment (PMID 34197832)
